microRNA set: cyclin E2-CDK2 complex
Species: Homo sapiens
Database: miEAA, miRPathDB GO Cellular component mature

microRNAs (2):
- hsa-miR-200c-3p
- hsa-miR-524-5p
